BL6112 (KDM6A)
Homo sapiens, Harmonizome dataset NURSA Protein Complexes

Set type: protein complex
Association: protein-protein complex associations by identification of protein in complex recovered using IP-MS
Measurement: protein complex by immuno-precipitation followed by mass spectrometry

Genes (66):
- ACTG1 (actin gamma 1)
- ACTG2 (actin gamma 2, smooth muscle)
- ACTL6A (actin like 6A)
- ASL (argininosuccinate lyase)
- BORCS6 (BLOC-1 related complex subunit 6)
- CCAR2 (cell cycle and apoptosis regulator 2)
- CGGBP1 (CGG triplet repeat binding protein 1)
- DCD (dermcidin)
- DISC1 (DISC1 scaffold protein)
- DLST (dihydrolipoamide S-succinyltransferase)
- EEF1A2 (eukaryotic translation elongation factor 1 alpha 2)
- EXOSC4 (exosome component 4)
- EXOSC9 (exosome component 9)
- GBF1 (golgi brefeldin A resistant guanine nucleotide exchange factor 1)
- GPS2 (G protein pathway suppressor 2)
- H2AC7 (H2A clustered histone 7)
- H2BC10 (H2B clustered histone 10)
- HNRNPU (heterogeneous nuclear ribonucleoprotein U)
- HRNR (hornerin)
- HSPA1B (heat shock protein family A (Hsp70) member 1B)
- HSPA2 (heat shock protein family A (Hsp70) member 2)
- HSPA5 (heat shock protein family A (Hsp70) member 5)
- HSPA6 (heat shock protein family A (Hsp70) member 6)
- HSPA8 (heat shock protein family A (Hsp70) member 8)
- HSPB1 (heat shock protein family B (small) member 1)
- ITPKB (inositol-trisphosphate 3-kinase B)
- LMNA (lamin A/C)
- LYZ (lysozyme)
- MKI67 (marker of proliferation Ki-67)
- NCOR1 (nuclear receptor corepressor 1)
- NCOR2 (nuclear receptor corepressor 2)
- NDUFAF5 (NADH:ubiquinone oxidoreductase complex assembly factor 5)
- NES (nestin)
- NUCLEOLIN (nucleolin multifunctional protein)
- NUMA1 (nuclear mitotic apparatus protein 1)
- OSBPL6 (oxysterol binding protein like 6)
- PLEKHG4 (pleckstrin homology and RhoGEF domain containing G4)
- RBBP5 (RB binding protein 5, histone lysine methyltransferase complex subunit)
- RCOR1 (REST corepressor 1)
- RPL11 (ribosomal protein L11)
- RPL3 (ribosomal protein L3)
- RPL7 (ribosomal protein L7)
- RPL7A (ribosomal protein L7a)
- RPL8 (ribosomal protein L8)
- RPLP2 (ribosomal protein lateral stalk subunit P2)
- RPS3A (ribosomal protein S3A)
- RPS8 (ribosomal protein S8)
- SMARCA4 (SWI/SNF related BAF chromatin remodeling complex subunit ATPase 4)
- SMARCB1 (SWI/SNF related BAF chromatin remodeling complex subunit B1)
- SMARCC1 (SWI/SNF related BAF chromatin remodeling complex subunit C1)
- SMARCE1 (SWI/SNF related BAF chromatin remodeling complex subunit E1)
- SPACA7 (sperm acrosome associated 7)
- TBL1XR1 (TBL1X/Y related 1)
- TOP2A (DNA topoisomerase II alpha)
- TRIM39 (tripartite motif containing 39)
- TUBA1C (tubulin alpha 1c)
- TUBA3E (tubulin alpha 3e)
- TUBAL3 (tubulin alpha like 3)
- TUBB (tubulin beta class I)
- TUBB2A (tubulin beta 2A class IIa)
- TUBB4B (tubulin beta 4B class IVb)
- TUBB6 (tubulin beta 6 class V)
- UTY (ubiquitously transcribed tetratricopeptide repeat containing, Y-linked)
- WDR5 (WD repeat domain 5)
- XRCC5 (X-ray repair cross complementing 5)
- XRCC6 (X-ray repair cross complementing 6)
